GOBP_CEREBELLAR_CORTEX_FORMATION
Homo sapiens, MSigDB 2026.2.Hs, GO biological process

cerebellar cortex formation

Exact source: GO:0021697

Members (14):
FAIM2 GRID2 LHX1 KNDC1 FOXP2 ATP7A AGTPBP1 PROX1 OPHN1 DLL1 WHRN NRXN1 CEND1 CBLN1
